Transcription factor: SPI1 (Spi-1 proto-oncogene) (part 4 of 5)
Species: Homo sapiens
Database: TFLink, small- and large-scale evidence

Targets, continued:
LARP6, PRR19, HGFAC, FAM117B, BOLA1, POLR3GL, PKD1L1, PAIP2, ADK, TUBG2, CHD7, RNPC3, PTCH1, INPP1, RHOH, LSP1, HOPX, ARHGEF3, GFOD1, FCHO2, ELP1, TXLNG, PSD2, DLEC1, WDR17,
ABHD10, SLC5A5, BCO2, RPAP2, LIFR, PRR3, OR4K14, STEEP1, PTPRK, TBATA, NR3C1, GSTO2, AURKAIP1, SLC25A10, BOD1, PCYOX1L, STXBP4, TENT4A, NID1, NFX1, SAXO4, MT1E, ZNF141, MECP2, GNAT1,
VMO1, KCMF1, GRIA4, CHSY1, SH3GL1, NEUROG3, HMSD, DYNC2I1, NCKAP1L, COL9A3, RPH3A, S100A11, WWTR1, CSF1, CORO1A, FNDC4, CNOT3, TMEM271, METTL27, MARCHF9, TIGAR, NLRP11, DDR1, MTCP1, ABHD16A,
SNX3, NPLOC4, SLC46A3, ACOX3, SLC7A8, PAM, IQSEC1, POC1B, OR10H5, GLRA1, PLEKHS1, XYLT2, PHF23, COPB2, SOX8, AADACL4, PAXBP1, PLEKHF1, MTRNR2L1, NOL8, ZER1, RPS6, RIMKLA, PPP6R1, COMMD3,
RUNX2, JAG1, SLC15A1, AGA, DEF8, C1QTNF7, PDGFRA, LCMT1, CLOCK, VKORC1, WNT5A, WASHC2A, TUBA1C, RXFP1, NKTR, HOMER2, AOC1, ZNF19, NPDC1, MAPK7, FOXRED2, IL17C, EEF1E1, SCN9A, PADI1,
YIF1B, KLHL25, KRT14, DNAJB7, IMMP1L, PLXNA2, PML, KCNIP1, IER5, PITPNM1, MTHFS, DCUN1D4, ZNF257, FFAR4, MGST2, ZNF781, SYTL4, ME2, NDUFS5, PNOC, RELB, IGHV2-70, NENF, CCNJ, NLRP4,
OSTN, TMIGD2, FES, NOC3L, GSDMC, NUSAP1, PEG3, RTL6, KLF5, PIP4P1, NBEAL2, SACM1L, IGF2, METTL15, CBR4, MRPL57, HNRNPR, WDR41, CD58, HNRNPA1, ZNF670, KIAA0040, ABR, SYT4, PACS1,
RNF2, AANAT, DRD4, NMT1, SIRAL1, SLC2A4RG, CFAP46, CYP27C1, CASS4, BMAL2, SUMF2, DEF6, PEX7, PCMTD2, HP, MED17, PCDH19, LAMA4, RNF220, P2RY12, IFNB1, FBXO42, CKS1B, HNRNPAB, SLC36A4,
ERVFRD-1, ZNF384, RPL11, DOCK6, PROSER2, SLC38A7, VTI1A, PITX2, TMEM70, CFAP210, FAAP100, NUP35, ZNF629, COMMD2, PRR23C, FBXO27, AMDHD2, AVPR1B, TMEM154, GPC6, STARD10, NPHP1, BBOX1, PRAG1, WDR70,
DEGS1, USE1, PERP, GUSB, GPR135, YARS2, ARMH1, SHISA4, CIITA, BORCS7-ASMT, NXF1, EPOR, ACHE, FRZB, CALY, APEX1, ZNF160, RAB19, HBEGF, PLXNC1, SP140L, SIPA1L2, GTPBP2, FZR1, SCN4A,
SMTN, IARS1, DBP, ADGRF3, ETV7, KRTAP5-9, CGB1, KCNK2, SIGLECL1, MED26, INTS13, SEC23IP, SLIRP, PEX14, SENP5, FUT4, SPOCD1, TUBB2B, TBCE, KCND1, CIB4, NDUFB9, EIF2AK2, ENTR1, KMT2C,
DLL1, TRBJ2-1, LDLRAD4, ZUP1, TRIM66, PYCR2, CYB5R5, MSL2, PTGR2, SERINC5, DHX29, GABBR1, ANO1, GOLM2, CRISPLD1, MAP1A, LRRC37B, JARID2, ATP6V1G1, GMEB1, CRYBA1, CSTF2, PRDM5, GPKOW, DNA2,
TRIP6, TSSK3, WDSUB1, DCUN1D5, SLCO1B3, VIPR2, CARD11, TCAF1, SOS1, RPS27AP5, USHBP1, FUT2, ZNF202, R3HDM2, CD44, COX5B, GPR158, SLC30A1, LSM10, ANAPC10, TRMT2A, STX18, ADAMTS4, HOOK2, BEX4,
FAM222A, CREB3L2, AMACR, TSTD2, PLD2, PTCD2, CCDC127, CFAP107, EXOC3, TULP3, GABARAPL2, MRPS23, EPM2AIP1, CDKN3, SECTM1, VWA2, BRCA1, NMT2, HOXC6, IGLV1-44, ANO5, DAAM2, CDR2L, DCAF1, MSI2,
TRBV20-1, IGLV4-3, RASAL2, ZIC1, SHH, CH25H, ASCL2, CEP170B, SAP30L, GNL1, TYW5, VASN, CLN6, FAM222B, LAIR1, ZNF846, TMX1, CCRL2, MYNN, KLF9, KLC2, ST3GAL3, EMP2, SEC14L5, MUC15,
CENATAC, P3R3URF, EFHC1, CD2BP2, TEP1, MIXL1, MS4A4E, RTBDN, H1-1, FMO4, SOX4, ATF6, TMEFF1, SLC35D1, HMX3, LXN, ABI2, SLC35F5, SACK1F, EMC10, XIRP1, PAQR7, SALL2, ZNF235, FCER2,
UBE2W, GPATCH3, TREM1, CRBN, PPIC, PPP4R1, SPMIP3, FICD, TXNDC17, WSB1, NAPG, ZNF546, KYAT3, PHLDB3, RBBP9, IL18BP, GALNT17, POGLUT1, JRKL, SLC35B3, GALNT18, SLC37A2, NFATC2, BICRAL, ARL6IP5,
IFIT3, SMARCD2, MMP11, PLBD2, DUSP12, TMEM170B, PLA2G1B, ERCC4, RPP38, RGS8, WIPI1, NUDT7, RPUSD1, TFR2, CSAD, RNF41, COL14A1, CACNB2, ID2, GKAP1, CCT4, SIVA1, TRAJ56, CNRIP1, LCORL,
MEAK7, NLRC3, MRPS35, SOCS4, ZNF865, HDGFL3, SMIM30, TXK, USP37, A3GALT2, RAB11FIP2, CDS1, DPPA4, NR1I3, MGRN1, SWI5, RADX, ABCC10, SLC35G2, CCR4, STEAP1B, TYW1, SNX9, DACH2, ARFIP1,
AQP10, RXFP3, DDX60L, KRT86, LIN7C, CENPE, CCDC198, MS4A13, PPP1R1C, TUT4, MTMR6, SLC27A5, CNTN5, GRID2IP, USP5, DBR1, NEUROG2, DNER, STX10, KRT3, TP73, PRDX6, CLASRP, GNMT, LINC02914,
PARP2, HEYL, ARMC12, SH3BGR, PIK3CA, UVRAG, PATE4, ERBIN, GMPPB, ASH2L, COMMD6, NT5DC1, SYT6, RPA3, IGLJ4, SH2D3A, ADH1C, THAP1, PIGS, PDHB, MAP2K6, HIBADH, MYB, PDZD4, CNTFR,
SLC32A1, SBSPON, TMEM273, SELENOT, PEX26, ARL3, CDC42EP3, MKRN2OS, ZNF383, ASXL1, LOXL1, TF, MARVELD3, NPM1, SSBP4, OXT, UROS, IDE, TRERF1, MAP9, CPSF4L, FAT1, LIPH, TEX55, CEMIP2,
LCOR, RRAS2, FAM227A, TAFA4, POFUT2, BARX1, SETD1B, ZHX3, SLC20A1, UHRF1, USP19, PHIP, RPS4X, GJD2, GUCY1A2, SLC9A6, SNX33, WFS1, CTNNBL1, PCDHB7, SYNCRIP, SYP, ZNF593, UBXN7, CENPA,
CEP55, ZNF696, MPZL2, SMARCAD1, INTS8, TRAJ59, CATIP, GP2, ZXDB, STIM2, PKIA, RNF180, DNAAF8, C5orf22, GPX2, WDR3, PAK3, PSMD12, PGBDF, STK32C, MTHFSD, RNPEPL1, ANKRD13B, HERC1, PSAP,
WWC2, PLS1, QRICH2, H2BW2, CAMKK1, H2AC7, WARS1, SMIM33, INTS1, CCNQ, SOS2, BABAM1, PHACTR4, NGLY1, ZNF251, MUC20, ZDHHC22, EFNA3, ARNT, SLC9B1, TRBC2, SLCO3A1, MSMB, NEURL1B, AP5S1,
ENO3, AMBP, SPCS2, SPMIP1, ANKRD28, CXCL8, TAS2R41, VWDE, CLTC, GTF2E2, DMC1, BTN3A3, MAGEA11, CCL17, GPER1, CACNA2D3, AGPAT3, CCDC90B, OAF, WNT4, FGFR3, TAF8, NOA1, PIGL, PSMA5,
CST7, NXPE4, SAMD4A, RPL7, TDRKH, PCDHB9, PGAP3, TPCN2, GNGT1, THRAP3, CCDC149, TNFAIP8, UFSP1, EOLA1, SLC25A34, TSEN15, VPS35L, RNF115, KRT2, ZNF491, TDRD1, NFKB1, CCDC137, ACTR8, ADNP,
CPLANE1, PLIN4, PXMP2, CABP1, CYP2E1, TAF1A, SPAG17, DGKD, BAIAP3, CEP290, GABRG3, STRADA, AURKA, SPIRE1, PDCD10, GNLY, HSPD1, ALOX5AP, AMPH, ZNF699, FAM78B, NUB1, SAC3D1, RBM23, LEMD3,
XRRA1, PAK6, OPRD1, RARRES1, TMPRSS11D, HADHA, PTPN23, C13orf46, ZNF154, DOCK4, KCNC2, CLPSL2, TSEN54, CA5B, GMEB2, MARCO, EPHA5, C20orf203, ALDH9A1, RAP1GAP2, TIGD7, HOXC9, CCL2, FABP7, VDAC1,
ME1, LRRC4C, CHRM5, SBF2, NEFM, TRMO, SPACA5, S100A10, PGAM1, ACSBG1, C1QA, CDK9, FAM133B, NXPH4, EPCIP, CLEC17A, FKBP5, UBE2O, SCRT2, GPRC5C, ZBTB7C, TOMM6, VAMP8, CITED1, HORMAD2,
GAN, EVC2, PLA2G4F, SYPL2, ANAPC4, ACACB, ACSL4, PTPN13, POLG2, A1BG, ZNF521, TEX53, TXNDC16, QTGAL, NPFF, LRRC45, SCG5, FAM171A1, LRRC43, CLDN2, PGS1, UBAP2, ERGIC1, TRIOBP, CCDC144NL,
PINX1, CPPED1, OTUD3, SGF29, SPHK1, RBX1, EXT1, MAP3K4, NSMCE1, FOSL2, NDUFA5, SLC41A1, TECTB, GIT2, GBP5, RTKN2, TDRD6, TARBP2, PPIE, SPATC1L, FBXL15, TMED8, SLC6A9, IL37, PRKACA,
TCFL5, ZNF732, KCNK15, CST3, ZNF592, YOD1, DCSTAMP, TMOD2, PTGDR, CLEC4A, RUFY1, KRR1, LHFPL3, PROB1, GPCPD1, BKGD, TRAJ54, LRRTM3, PHF20L1, ALDH18A1, TNFRSF14, GALNT6, SORBS1, LARP1B, RXRG,
BCAS2, CETP, MIX23, TNFAIP6, RPL38, CXCL14, PHKG1, CDK6, GALNT16, SLC25A23, LIM2, PLCB4, IL1RAPL1, KDM6B, KBTBD11, EXOSC4, AGR2, FLII, TM7SF2, SSBP2, CCDC71L, SRF, MYO5B, SIRPB1, KIRREL1,
ADGRL2, TRAV22, KREMEN2, PRPSAP1, TICRR, KCNS1, MOCOS, ADGRG1, AKNAD1, LPCAT2, NREP, NXT1, C1QTNF9, CPSF6, GPR132, BCL3, WDR19, ST7, PIH1D1, XIAP, FOS, PURG, TSBP1, AP2A1, PPP1R7,
OSTF1, PM20D2, DHRS3, NEU4, TNFRSF11A, TMPPE, FZD5, MINPP1, DYDC2, SLC22A12, NAGS, KIF16B, BDH1, SLIT3, RAB12, ALKBH1, CNBP, NDUFS2, KRTAP20-4, CLK2, PPP3CA, RSPH3, CSNK1G3, VASP, WFDC6,
MIB2, SHPK, VANGL1, PTPRQ, YWHAH, GPR17, CENPF, GPHN, GJB2, PHLDB2, PGAP1, CD320, AKNA, DRC2, VPS45, SPEN, IL17RC, HSD17B11, DMAP1, CLIC1, RPLP1, WDCP, XRN2, P4HTM, MRS2,
PPCDC, YAP1, ZNF514, KLRD1, AGXT, LDLRAP1, GMDS, HNRNPH2, RAD51D, VTA1, SLCO4C1, AGO1, PDSS2, PHF2, GSTCD, LMBRD1, MOAP1, FASN, VWA3B, ZNF575, GALNT5, ZNF723, SNRPG, ADCY6, CLCN4,
WASF2, TUBA4A, OTUD5, TIMM50, CASP2, FBLL1, KCNH1, TRBV27, COASY, CNN3, CD96, UPF2, BET1L, XTBD1, TOM1L1, ZNF654, CKLF, SLC1A2, DHRS11, HACE1, CLPTM1, RPRD1A, TRBV14, RAP1GAP, STK16,
EMP1, EIF2D, MFSD2A, FADD, IFT52, FAM50B, TNS1, ZNF22, NSD3, SIX4, OXLD1, ANK1, LYG2, ELOVL6, PEX2, USP21, PSMB2, MRPL40, C12orf43, BNC2, HSPA4, CMYA5, ARMC5, CCDC134, FGF18,
CYP4F2, PIAS3, TGIF2-RAB5IF, CRHBP, TTC29, DAPK1, MMRN1, NPC1L1, NKX6-3, MARCKSL1, TBX21, SELENOP, ZNF256, CENPW, DDX56, ZFP14, TBC1D13, GGA1, TXNL1, SLCO5A1, ADAMTS13, RAB9A, SPIDR, AP3M1, ATG12,
KIF13B, ADCK2, RNF181, ANKRD39, GLUL, DNMBP, LNX1, TNFRSF9, FOXB2, TAS2R39, TRAJ46, KRABD2, DHDH, ATP5PB, MON2, TMEM212, IFT27, PNPLA1, SLC27A4, S100A8, EYA1, THAP4, GAL, NUDT18, SYNJ2BP-COX16,
PDCD6, HEXIM1, ZFP90, VEGFA, SATL1, PTPA, CHAF1B, GJC3, NRXN3, ENTPD5, ZSWIM9, SERPINI1, ZNF548, BSCL2, NSUN3, SERPINB6, GPR21, TMPRSS12, APOBEC3A, TDP1, IRAK4, LRRC58, RASGEF1A, STX11, UIMC1,
ZC3H12D, LRCH4, TMEM130, BEST3, MTA3, HSD17B1, ACVR1B, MINDY4B, TBC1D15, NTSR1, C22orf23, OR10J1, KRT8, RNF5, DOLPP1, AOC2, PYGB, RSBN1L, PANX1, UNK, PIGY, SNAI1, PEX3, UTP4, ZBTB7B,
TENM3, COLGALT1, TTL, HDHD3, CPSF1, TMEM139, FDX1, HECW1, POC1B-GALNT4, ADCY4, SNX18, CENPN, NR5A1, ARHGAP9, TMEM191C, C16orf89, UPK3BL2, PRKX, NHSL3, HFE, UAP1, CBY1, SLC35E3, FST, TTC32,
LMNTD1, FKRP, MIER1, HERC4, ACIN1, BAIAP2, MTF2, DYRK3, PAGE4, IL26, STX1A, CCL19, OR2AG2, RTF2, NHLH2, CD8B, FOXK1, SLAIN2, ADRA2B, TMA7, PTPN11, UCN2, MAMDC2, ERAL1, SNED1,
SAMHD1, ZNF511, CCDC126, SLC13A5, GOLGA2, BMPR2, STAT4, EGLN3, ZNF175, EPHA1, DDN, CLP1, ADRB2, ATRIP, CPE, CLRN3, DTD1, H3-5, PFKFB1, RETREG1, CASK, TRIM55, NUP43, DNAAF19, NKAIN2,
KCNAB2, LEPROTL1, ZNF671, IL31RA, FAAH2, EIF2B5, RPAP1, PDCL, ALG2, CX3CL1, ZNF433, SEPTIN1, PIP5K1C, GPD1L, FPGT, PXT1, MPZL1, CARD6, TRABD2A, FAR1, CCDC170, MYCBP2, PRKCG, RMDN2, NT5C,
L3MBTL2, HCK, SART3, NCF2, TCF7, CTDNEP1, VTN, WIZ, NCAPG, DDX19A, HTR7, EHHADH, TRBV16, CCNE2, SELENOI, OS9, DNAJB2, SIRPB2, RO60, ELANE, ADAM11, TBXAS1, NDUFC2-KCTD14, STXBP3, CLEC6A,
GRIA2, ZBED5, ZNF322, PCTP, TIMM10, FAM241B, SPIB, HARS2, TMEM168, APLP1, HSD17B13, PPM1D, ZNF556, PER3, EIF3G, TMEM60, SDHAF1, HBQ1, FOXO1, KDM6A, MAGT1, MYOT, NDUFA13, SEMA5A, ARID2,
ACTR1B, GRPEL2, VCPKMT, POLR2L, CACNG6, HOOK1, NBPF15, DPYD, PPEF1, KLHL12, PTRH2, PSTPIP2, AGTPBP1, GEMIN5, KRT40, SYMPK, ASF1A, IRX5, LECT2, CCNL2, CRIPTO, GJB3, CCL3L1, MORF4L2, S1PR3,
DDX41, ACTL7B, SCGB3A1, RBAK-RBAKDN, FAM149B1, ATAD3C, ITPRIPL2, TXNDC2, TRAPPC8, PRR14, ARID3B, PRKD2, TRPC5OS, OSER1, HPSE2, ZNF717, RGPD8, IL2, MRPL51, C2CD4D, SSC5D, PRKCE, PSMB4, PPARA, FCHSD2,
LAMA3, E2F8, PET100, SIX3, NTNG2, TCF4, EXOC1L, RNF208, GPANK1, KLHL36, ZNF555, C18orf63, ACBD6, APOL6, CGAS, FNDC7, KLHL10, PCK2, SIK2, INAFM1, CNTNAP4, SLC7A11, PSMD7, CAMP, RPS2,
KLF16, SEMA3F, LEAP2, HGF, SEMA4B, FAM124A, SPINK2, DNAJC22, C6orf136, KHDC1L, PHYHIPL, MPHOSPH10, OOEP, PARP10, SMIM5, NUDT16L1, SNTA1, LILRB1, CD59, RUNDC3A, BBS5, NCK2, GBX2, ACKR2, SLAMF6,
TXN2, IFT172, TNIK, MTMR2, THUMPD2, SRD5A3, CYP21A2, RFPL3S, PLCD3, SLC6A7, MYOD1, SPNS2, TRIM28, PRAP1, GIGYF1, PPFIA2, CD63, DDX54, TRAJ47, TIMP1, RCAN1, BLOC1S6, MBNL1, TEX264, CTNNA2,
MARCHF2, NUP210, GJB6, ACAT1, STX16-NPEPL1, RIDA, AIFM2, UBTF, XIRP2, HACD2, IGFBP7, TMEM14B, SECISBP2, GABARAPL1, MIF, WDFY1, CZIB, GRIK5, PPP1R14C, PPP1R36, TRGV4, CRK, CDC50B, PMS1, SEMA3C,
IGDCC4, PARP16, ZNF770, RCAN2, SRFBP1, TMX2, HINT1, MIA, TAMM41, CELSR2, TUBB6, TLE6, CAPRIN2, DIAPH2, CCDC3, SEC23B, FN3KRP, SYT11, TTC31, TGFB3, GSG1, GLI3, NOP10, CAPG, BNIP3,
KANSL2, IL18RAP, C5orf34, HSBP1L1, XPO5, PITPNM2, ZFAND6, COL6A5, C19orf53, CYP7B1, ZNF567, GON7, CRYZ, BANP, FOXQ1, PSORS1C1, IPO11, GMPR2, TUBGCP4, SLC6A12, C6orf118, NMD3, HAUS6, NFAM1, TRIM58,
HSD17B2, MED28, ABCA3, GPR174, PSCA, F11, LURAP1L, ZNF705EP, ARHGAP22, COXFA4L3, KGD4, PRPSAP2, BCAR3, LENG1, SAMD9L, B2M, ADGRA3, TRAPPC3, RNF34, RDX, RBBP6, CAPN8, PUDP, ZNF165, SCNM1,
ATG101, ZNF300, SOCS2, LIPJ, EEF1G, TDP2, ZBTB9, FAM89A, LTB4R, SERAC1, IGLV7-46, CCDC17, GHRHR, CHTOP, RD3, ADAM10, GRIK1, TNXB, AARD, OXA1L, ARHGEF12, JOSD2, LRIG1, DGKE, CLMB,
MAP1LC3A, THBS4, TMEM11, ZNF713, KNL1, PHOSPHO2, SOCS6, GEMIN2, GABRB3, SDHB, SPRR4, GON4L, ODAPH, RIMS2, DSC2, TMEM9B, KRTAP29-1, CCDC24, AFDN, ENTREP3, EIF1AX, POU1F1, SLC3A2, ERP27, ZNF622,
FARP1, SLC24A5, GLMP, PPIP5K2, ATP6V0E2, EIF2S1, TCTN3, COX16, APPL2, CD48, TMC1, SKIC2, NEK10, GBP2, BMP4, YIPF3, PDCD6IP, DMAC2L, DISP2, TRAV5, SNX24, PIF1, STIMATE-MUSTN1, SYT5, ANAPC7,
CRKL, INO80E, PPP1R1A, GSPT1, PTGES3, OR10P1, SLC25A18, GAB1, ZNF225, SLC6A4, CYFIP2, BCL7A, RBM22, IL17RA, KBTBD12, POMP, ZNF34, HEG1, NDUFB3, DNAJB12, CIDEC, DHX34, TRAPPC6B, PSMB10, BICRA,
TRAV13-1, GBA1, KLHL31, COMP, HRCT1, PTHLH, SLC15A3, ZBED1, IST1, KLHL5, SLC12A4, CABYR, GABRB1, GCC2, TEX36, ZNF28, CCN3, CFAP74, ASPM, RAB3B, KNTC1, AUTS2, CD163, CCNYL1, FAM167A,
TGM4, PIN1, ZFYVE16, IQSEC3, TNFRSF1A, WEE1, PHKA2, SKOR2, KRABD4, ARRDC1, ZNF48, CDCA2, PCDHGB7, CCDC92, SPMIP10, GALNT13, MAB21L1, TNFSF8, MFAP4, WNT7A, RABGAP1, VPS37C, C1orf54, C11orf97, TIMM13,
ANKRD17, ZNF772, GAD2, SLC7A2, RAB27B, DNASE2B, PRR5-ARHGAP8, CCDC73, ZNF143, RNF185, KRTAP12-3, GLB1L3, PSMD6, ZNF726, ZNF441, ENKUR, VNN2, DEPTOR, SACK1D, TEN1, C1orf116, SLAIN1, ZNF461, RASL11B, USP4,
ZNF532, TRPM3, TPP2, NR4A3, PRKCH, HERC6, DCTN6, USP11, SERPINE3, MYOZ3, ILDR1, MMP28, TMEM98, CNIH3, LIN37, PPP6R2, CCDC146, KCNK3, ACSM1, ZBTB8A, SAT2, GRAMD1C, DYM, CYSRT1, LOC100505841,
NDUFS7, CMA1, CREBRF, COQ9, ZNF571, MANSC4, RAD9A, LONRF3, NSL1, RIC1, ATP6V1H, TGM1, CAVIN3, RPS13, MARK4, PPP1R15A, ME3, MED10, EPN2, CRB3, SLC45A2, OSTM1, FKBPL, RBM33, DYNLRB1,
CACNB4, UCKL1, CCDC68, UNC13B, PPCS, PDCD1, VDAC3, DYNC1H1, SLC22A15, SPINT4, GPSM3, WDR46, RCCD1, RAB33A, CD151, DYNC1I1, ZGRF1, CCDC33, PDE1C, LDOC1, MTRES1, GATB, CCDC39, BRF2, FOSB,
HMGB1, CDC37L1, DDX19B, HBZ, NDUFV3, PHF21B, SPAST, SEC16A, TMEM106A, LCN2, C12orf57, AGR3, SUFU, TBCCD1, PUM1, C1QTNF6, SLC7A6, NAT10, NFKBIL1, GAGE13, RAD52, GRIN3B, CD3G, YIF1A, TOX,
TMEM150C, COX7C, ANK2, IFNA2, TRAV21, FAAH, MOXD1, MAP1LC3B2, COL9A2, CATSPERE, NOL6, ADO, POLDIP3, MYOG, EPB41L4B, PEMT, PPP1R3G, TTC33, FOXJ2, MAPK12, THOP1, GLRX, CDC14B, KCNA1, MEDAG,
TMEM62, TRAF5, TTC17, HLF, IDH3G, USP31, CHRNA3, TRMT10A, GDNF, ASB2, SETD7, TMEM41A, CACTIN, MKNK2, GNL2, UBXN1, PPP1R10, RSAD2, PRR35, LRRC24, GRN, TNNT1, SNRPD1, ZNF331, TRAJ43,
CLECL1, CEP85, TMEM239, CDH8, STARD3NL, SLC35E1, ENPP1, PSEN1, ZNF609, PLRG1, CPT2, PABPC1, GMPPA, CD99L2, MYL6, ATP2B1, DNAH6, CKM, APBB1, DZIP3, TEAD1, FAM131B, PIGA, KCNK10, PDCD5,
FRMD7, MLF2, MSANTD3, PMVK, P2RY10, L1CAM, GAMT, SQLE, DERL2, MLPH, MTAP, CASZ1, NOB1, ZNF467, CA4, ZNF180, CYP4F12, NUS1, IRF2BP1, SPRTN, PIK3R3, TMEM102, CCDC144A, GTF2H4, COMMD1,
HNRNPDL, BRAP, TPPP, CARMIL1, LGI1, ZBTB11, OR51I1, FOLR2, CBL, MICOS13, SLC38A6, SH3GLB2, CFL1, MRPS16, METAP2, MORC3, EPN1, FBXO30, EYS, COIL, ATXN7L1, PXMP4, MPP2, DPY19L3, PUS3,
SELENOH, PRAC2, SLIRP-OT1, CTR9, RASA2, HLA-DOA, CEP85L, CARS2, NES, INSM1, TSKS, EPHA4, IGLV3-25, PIGM, SLC35E2A, TFB1M, PDE5A, SLCO4A1, UTF1, SNX10, RIPOR1, MYBBP1A, AMBN, ACTR10, CLCN2,
TAC4, RPL27, STX17, GPATCH11, SLC12A6, SDHD, BEX3, CIZ1, PCDH11X, IPO5, STUM, TRAJ20, CENPS, PTGIR, CCDC12, TLR9, GATA3, TMEM121, PGR, HS6ST2, ABCG4, TRPT1, PFAS, ZFP36L1, MSGN1,
CRACD, ZNF136, CAST, PTPN14, RETNLB, CEP192, FAM174B, MFSD1, DENND1C, DLX2, CX3CR1, MAP7D1, GLB1L, GSX1, CEP131, NFKBIZ, GSG1L2, MAP3K8, IFT57, TMEM156, RALGPS2, FIBP, SCTR, PAX8, YTHDC1,
ANKRD34A, CUEDC1, SAA2-SAA4, SASH3, SHROOM4, FBH1, TRAJ57, FAM240B, ANO7, EFCAB8, GDAP1, TMEM97, SSUH2, JAK2, BUB1, SCLT1, DCHS1, REEP6, CAMLG, FRA10AC1, TIPIN, NUDCD3, RAMP1, MOSPD3, ASB10,
CD79B, CD1C, TCEA2, SLC29A2, IMPDH1, ELP2, RYBP, VPS8, SEC11A, FARS2, ULK2, BORCS5, LEPR, SEMA4A, CEP76, GPR37, RNASE12, TPT1, IGKV3D-7, CEPT1, ZNF454, REEP5, DNAH10OS, AARS1, PAAF1,
ARHGAP18, TRAJ6, CCDC66, MICU3, ZNF30, PTK6, COBLL1, WIPI2, OR2AP1, HLCS, RBP5, RP9, CDK5, MGST3, SRPK2, LNPK, ABCA10, SLC25A4, LMO3, RBM27, UNC13C, APOC3, DOCK9, ZNF321P, ZNF207,
RARA, TMEM35A, SRGAP2B, IGHV4-4, ICMT, AKAP1, ZNF148, MYOCOS, SYN3, ZNF695, DAP, AK4, FNBP4, SPEF2, ACOT12, SLC6A1, BORCS7, PAX5, THBD, C2orf92, UNC5B, C1QBP, CPEB4, ARAP1, ZNF780B,
KCNA6, BEND6, LILRB5, AVEN, OTOA, PROZ, ZDHHC16, RGS20, PALS2, TNFRSF17, ACSS2, RGR, SCRN1, TEAD4, CCND3, TRPC6, ZSCAN5A, FRMD8, CCAR1, AMD1, GTF3C1, SCRN3, ALKAL2, HPF1, CHD2,
NSMAF, NBDY, ZRANB2, PITX1, ANKRD9, SDR39U1, C8orf44, LILRA5, CLINT1, CSPP1, ADORA1, NNAT, RBPMS, OST4, DBF4B, F12, ZNF292, MAP3K11, GDE1, PSMA4, COPS6, SLC5A11, BEAN1, SKP1, TCHH,
CHKB-CPT1B, SUSD6, NLRP14, UNC93B1, UHRF2, H4C1, HKDC1, SLC35E2B, RAB11FIP4, OMD, MPC1, MAP3K15, ZNF785, ATP1A2, PTPRA, TIMELESS, GTF2H2C, CRYGN, ZNF3, RRP9, ATP2A1, ANKRD63, TENT5C, LIN7B, NONO,
NUBP2, GCN1, TNNT3, FKBP10, TRBV17, ZFAND4, ADARB1, MGAT5, FH, TPK1, SPACA9, NFE2L3, WFDC1, DACT3, BMPR1A, SYT17, DPEP2, CARNS1, STAP1, SLN, MSL3, ST8SIA4, LIPK, SLC26A5, XBP1,
ALOX15, TCF7L2, GADD45G, LCP2, SEZ6L, SMYD1, PLA2G7, FZD1, GLUD2, CHST4, ITGB3BP, MTMR10, KRT6C, CCNJL, CDH5, S100A12, MIDEAS, ZNF493, AP3D1, IFNAR2, NRCAM, POLR2A, DARS2, ACP2, RAD21L1,
CAPRIN1, SPATA13, TRMT6, WDR64, SPOCK2, INF2, ISLR, H2BC3, GLYAT, MRPL20, HIC2, ZNF814, PHLPP1, NRN1, INTS3, ACKR3, FABP5, CNIH2, RIC8B, PEX12, EFCAB11, CSK, FDXACB1, ATAD5, DNMT3L,
CCNO, ZNF74, C2CD3, IL6R, EVA1A, FLNC, SERPINA7, ZNF776, SMYD2, RGS11, ZSCAN12, TRA2A, IGLV4-60, MTF1, QSOX2, TSPAN2, CCDC30, SCAI, RAD50, RCOR2, HAUS5, PGD, DDX39A, MAPK9, RRP36,
MPG, EPHX1, DPY19L2, EVPL, MORN5, TRAPPC2B, ADPRM, MYO10, ZEB1, ATXN7L2, PIGH, SIKE1, FOSL1, ISG20L2, MFGE8, TRMT13, TRIM22, SAMD14, GBE1, MYH11, C8G, MARK3, GTF3C5, SLC1A3, RNF7,
IPO8, ZNF830, SIGLEC12, GPD1, PRDX1, RAET1E, ATM, PCDHGC4, AJM1, TAPT1, GANAB, MT1HL1, FOXD2, SLC30A7, SNAP23, ISM2, ANO9, LRTM2, WHAMM, GRM7, DENND5A, PNMA8A, OR10Z1, ZNF652, SLC10A3,
CEP89, RUVBL1, ABCC8, SH3YL1, GUCD1, IGSF10, TSNARE1, PCDHB3, MIP, ZNF550, TRAJ34, NCR3, C17orf58, RMND1, MXD4, TLN2, TAFA3, NRP2, OGFOD3, TRIP4, GPR18, POLR3D, RNF217, RPL39, TPRG1L,
ZNF547, NEK6, MAJIN, KANSL1, PFKP, CD101, ARPC5L, PSMA1, TMCC1, CCNT1, GLUD1, ZNF724, PHLDA1, CD53, PRKDC, RNF225, C5orf67, C9orf50, MAP3K12, SLC9A3, COA6, TRGV8, SPATA2, TTC38, SP3,
IL1R1, FEM1C, ADAT1, KANSL3, IRGM, RERGL, PALLD, CSRNP2, HEY1, NHEJ1, P2RY2, VWA5A, BUD31, BTAF1, U2SURP, DFFA, GALC, TMEM244, H1-0, HHIPL1, CCNT2, ZNF77, PLEKHF2, ACSM5, ARHGAP35,
NUP54, IL17A, LNPEP, SPIN4, FLOT1, TM4SF4, TNFRSF12A, PPP2R5A, ABHD1, OR51B2, ABI3BP, GNAT2, RPS9, CAPN11, TCEAL8, COL4A6, SVOPL, CTDP1, URB1, ROCK1, IGLV7-43, AP1S1, HDDC3, TTLL1, NKAIN4,
SH2B2, PTPRG, MOGAT2, EHMT1, P3R3URF-PIK3R3, GET1, POLR2J2, CYP2C8, RPS10-NUDT3, USP54, KRT36, SLC16A14, IFT46, ITPRID1, DNAJB11, TCF21, GINS1, LRRC4, PLCB1, IL1R2, ZBTB45, ANKRD36, SEPTIN3, DPP6, CCDC85C,
IGF2R, ARHGEF6, NADSYN1, ATP8B1, UBE2Q2, SC5D, CFAP300, EML5, IGHV4-30-2, CDC6, TRIP10, VGLL3, ADGRG7, IKBKB, EZH2, HYAL3, EPN3, TRAK2, CUL4A, DCAF12, SLC38A1, PDE4D, PPP2R2B, POLR1C, ANTXR1,
FEZF1, B3GALT5, LZTS1, ZFYVE26, CCDC136, SMPD4, GATAD2B, PSMB1, GPSM2, SRSF2, ASL, IL4I1, PREX1, NXPE3, NID2, OXSR1, STAT1, MANEA, CREG1, CENPT, DDB1, PLA2G2D, PPM1N, TNNI2, KCNA4,
FBXO28, TBCC, RETREG2, RRAGD, CRYGD, IGSF3, ALG9, ASAP1, TRPC3, PHF19, CORO1B, TBC1D5, TEAD3, LCE5A, NDUFV1, DVL3, SLC60A2, MRPL47, PIP5K1B, SMIM10, S100A4, AIF1, TRMT1, RPL35, IRF2BP2,
FBXO38, NTSR2, MAP1B, NOL9, C11orf91, RHEX, FAM120A2P, SND1, PHETA2, COMMD10, ATP4A, NAA25, BAG2, ZNF418, CDK20, FAM241A, SOD2, CDH22, DMTF1, PRDM14, UBE2G1, MYL4, ZNF585A, TTLL5, CEP44,
TXNDC15, EED, LONP1, MAU2, AVP, FASTKD3, DGKI, BUB3, CD69, ARMC3, TMED2, SPON2, SLC11A1, CLEC4G, ADRA2C, OR2T4, CCDC88A, IGFBP3, ALAD, PHYHD1, RHOF, EAF1, GPR107, ZNF791, XPO6,
ZNF793, RNF113A, ATP8A2, MOB3A, NME7, PLAAT5, VCL, ELP6, ADCK5, RWDD2B, THAP11, SDHAF4, BHLHA9, BPGM, SIGLEC11, NKAIN1, TET2, LINC02961, UBR2, GPR15, PRND, FABP4, CCND1, SFT2D1, STX5,
TRAJ17, GFOD2, TRAF4, MRPL48, SIX2, RPL23, DCP1B, UQCC4, CD300LB, BTF3, CTH, KCNA7, GTF2F2, EVPLL, STX19, RPN2, NTRK2, ZNF805, LRTM1, COMTD1, CNTNAP2, ZNF549, COL1A1, TAF11, FOXO3,
HAS2, FBXO8, CLDN17, ENPP2, HDAC10, NCAPD3, TMCO2, C2CD2L, FAM181B, ELK4, CEP72, PRAM1, PDP2, NFIC, ASPH, PIP5K1A, ORC5, PRKAR1B, PWWP2B, KDR, C6orf89, MARCHF7, NEGR1, YRDC, C17orf100,
TNFRSF19, INA, DGKG, BOLA2, NQO2, IQCH, UBIAD1, ZNF625, FHOD1, FSBP, GALR3, MSMO1, FSIP2, FAM177B, NUP50, NAA80, GIMD1, METTL25B, NPAT, TASP1, TACR2, ENTPD1, INO80D, CFAP97D2, IGLV6-57,
POU2AF1, AP4M1, GCNT1, PALMD, CEBPD, ANKRD33, PNPLA4, BAIAP2L2, NHLRC1, USP6, PFN1, CDR2, MAP3K7CL, NAF1, ST3GAL5, CTCF, OR2J3, AFF4, HSPA9, BSG, AARS2, ARL2, ACOD1, QPCT, SRP9,
P2RX4, GPR15LG, FOLH1, WAC, SDHAF3, IFNAR1, PYCR3, HOXA4, BOP1, HDAC1, B3GALNT2, GNB5, UGP2, TRAF2, TSHR, SQOR, PA2G4, C4orf50, SETDB2, RNF128, DMTN, RUNX1T1, NUDT2, ADGRL3, PGGHG,
OR6F1, ADAP1, GBF1, SPTSSA, ARHGAP33, PASK, PLPPR5, HOXB13, DDX3X, RBMXL1, B4GALT3, CCDC124, CSMD2, HOXB4, KCTD21, AAMP, TMEM217, TRDV2, STAMBP, HSD11B1L, DDX51, ARFGAP1, RORC, ACER3, OAZ2,
PSMC6, MRGPRX4, ZFP69, CNPPD1, NTN1, ZNF253, DLGAP5, SNX7, KANK2, NTN5, MEX3A, BBS10, ZMAT1, FSCN1, MMRN2, ZNF573, LMAN2, VPS11, MID1IP1, CENPK, COX19, CTSS, ABL2, OR6P1, PAFAH2,
UTRN, COL16A1, PET117, HOXD12, FAM110A, E2F7, CCNA1, PTGDR2, ZMYM4, PAICS, AGGF1, HTR3C, CDH12, TPH2, DTX4, LPCAT1, AGBL2, TAS2R4, LAMTOR3, DHRS13, KDM4D, NKAIN3, ESS2, USP41P, SLC35C1,
TRIP13, MAD1L1, TWF2, EEF1AKMT4-ECE2, FBXL9P, CDC40, MCRS1, CRMP1, ZDHHC6, CD24, ADAMTS17, ARL10, TRIM3, COPE, LCT, TSPAN8, FAM218A, ADAD2, GET3, RPS5, RFXANK, CRYBG1, ETV3, CTDSPL, TMEM167A,
HVCN1, ACO1, CDHR2, JMY, TRAPPC14, MRFAP1, ZPR1, SRSF5, NDRG4, SMAP2, MTCL1, PARP6, CRLF3, NUP153, RAB6C, CCNB1, PIP4P2, WDR4, ATP6AP1L, ZNF70, CPNE8, CAV1, DDRGK1, SP8, TSPAN15,
PLPPR1, PPM1H, HDAC3, LRRN4, LRRFIP1, NT5C2, GGT1, GSDMA, CDK7, HS2ST1, CBX5, ABHD17C, ZNF396, MZT2A, KRT12, CFAP61, TENM1, CIB1, SMARCA1, SKI, CDHR3, GARIN2, ZNF12, C4BPA, ABI3,
CWF19L2, S100A14, PITPNB, ZNF780A, TSPAN16, SIDT1, PHC2, SLC8A2, CD33, SIRPA, AURKB, C18orf54, BAALC, NUMA1, SLTM, INO80, KCNV1, SHISA7, HMX2, ZNF774, DNMT3A, RALB, GIMAP4, RPLP2, RAI2,
SAMD5, ARF4, KBTBD7, CLEC4E, HLA-A, TMSB4X, EMC4, PAIP2B, TYR, OSGEPL1, RAD1, COMMD7, SNRPE, MAB21L3, TGFB2, FRMD4B, MANBA, MICOS10, TFPI, INCA1, NAT2, PDGFC, TSEN2, MTSS2, ALDH3A2,
FAM135B, SLC6A18, RILPL2, SAXO6, MYL10, CDC42BPA, TMEM8B, LAMB1, KRT26, DPYSL2, TBC1D22A, AASDHPPT, FHIP2A, PARD6A, TRNAU1AP, RAB3GAP1, NSD2, POLR2D, CSNK1G1, FBXO9, MTREX, CNR1, B4GALT2, ZNF316, SPATA31E1,
CAMK1G, CLUL1, ZNF25, LRRC42, FMO5, KSR2, RHBDL1, PPT2, CAPN1, POLR2G, RPL35A, SNCG, GFM2, SOCS1, BIRC6, MEMO1, NPAS4, MRPL16, SLC49A4, PSENEN, KCNE2, ZNF83, NOMO1, ACSS1, STK40,
OR2F1, ERMARD, PSMC4, WBP2, SP100, FANCC, H2AC20, ARK2C, RPS18, TP53I3, CIMAP2, CDPF1, RBBP4, ZNF835, CD84, FFAR3, C8B, CRNKL1, SLC25A33, LIN52, NCBP2, LSS, MGAT4B, SNRPA1, CCL13,
B3GAT2, ESRRB, TNFRSF25, ADAM8, CMIP, GPATCH8, CRISPLD2, AHSP, CETN3, RYK, NSUN5, NR1H3, FOXN3, ZNF775, PUS1, RDH13, MRPL11, SLC41A2, GAREM2, INHBE, KCNH7, SLC37A3, MEIS1, OPN3, CSRNP3,
MYBPC2, CATSPERZ, MAP3K6, POU2F1, EFCAB13, TMEM106C, TNKS, FCGR2A, MAP4K2, EDC3, ABLIM3, NAIP, TIPE2, JAG2, CEP43, AP3S2, FNDC8, ZBTB25, NDUFC1, DUOXA2, TAF3, KCNK12, H2BC15, GPT2, CEP112,
SRSF6, CYP2F1, TMEM190, WDR73, TGFB1, PIGN, FBXO40, GPI, MEIS2, SNRPF, TEX9, DDAH1, COL6A6, ZSCAN18, KRTAP10-5, ADGRG5, FAM187A, SLC10A4, SLC20A2, IGLC7, HID1, ECRG4, PPP2R5E, PDAP1, LPAR5,
FAU, BPNT2, STARD9, VIRMA, CHEK1, UBE2N, CNIH4, LCE1E, CTBP1, TRAJ42, OR1F1, ESM1, ZNF589, POU6F1, SLC35F1, ZNF7, QRSL1, TFAP2D, C6orf47, LRP10, TSC1, NAT16, PTPRD, PTPN3, TBX5,
RTN4, NOPCHAP1, EIF4G1, MAFK, DLG4, HNRNPC, GSG1L, MCUB, TRAK1, PRKCB, VGLL2, ZNF224, DES, PLD3, KRTAP20-1, RMI1, KLRG2, MTERF2, ZFAND5, LZTR1, ZNF740, ICA1L, TNFSF12, TNFRSF1B, COL6A2,
DYNC1LI2, ETFDH, VKORC1L1, RHBG, HAL, RASSF3, GNL3, STK11, GRIN1, SSX2IP, FAM13C, CD99, REV3L, SHBG, SEMA6C, RARG, MED14, FGF9, ACOXL, CLEC4F, STAT2, NNT, EIF3D, ZNF662, FNTA,
HCCS, CWF19L1, DEFB132, OR52M1, NUP155, DENND6B, ZNF426, MAD2L1, CNP, TSTD1, EVC, RGS6, BZW2, HERC3, S100P, TWF1, TG, PNLDC1, SLC38A11, TBC1D14, IL17D, CCL8, FBXO6, RIN1, SESN2,
RERG, AMPD3, RFX1, CMSS1, KLRK1, PRTG, POM121, CDA, PIGF, BTNL8, CAP2, CDK17, TNFRSF10A, FGFBP3, ISYNA1, FADS6, STK10, DENND4A, SLC2A5, MRPL44, GABRP, GM2A, TXNRD2, ZCCHC10, ZNF628,
FBXW8, IFT88, TRAJ32, ZSCAN32, AQP5, MS4A6E, ZHX1, FERMT1, TLE2, SLC31A1, TRAJ22, ITGB4, CYP26A1, ST6GALNAC1, NAA16, ST6GALNAC3, ANXA3, SAMD12, SYNRG, FSTL1, H1-8, CYP7A1, ATG7, ITGB2, ATPAF1,
HOXC10, CDH1, TBX3, SLC12A1, RPS6KA1, BMP8A, ONECUT1, CHURC1, MSX2, KCTD4, LMCD1, TCEANC, TATDN1, C3orf38, FARSB, CWC15, DONSON, CUL2, GPR146, SBNO1, PAQR3, DUSP2, TP53TG5, METAP1, NPIPB2,
C14orf93, PTPN21, PSMB9, TMEM204, PTMA, GIMAP7, MOGAT3, ILRUN, CCDC61, ADAM15, YPEL5, SSR3, CHD5, ACTR1A, DMKN, ALG1, EIF4E2, ZSCAN30, C12orf42, IL33R, CHST1, TMEM201, SLC39A14, MOCS1, KRTAP6-1,
RPS6KB1, RANBP3L, PCDH10, DPM3, IBA57, NDUFB6, ILF2, ALDH5A1, EIF3K, RALY, ABTB2, PRRC2C, ANKS1B, STRN, PRSS36, C17orf107, ANGPT1, MYO7B, CELSR1, DUSP19, C4orf33, SRP54, CERK, TRIM11, FERMT3,
ARMC6, NOL11, LIN54, GNG2, ECPAS, NAGK, PRKAA1, GZF1, KDM4C, PRMT1, TRGV5, RAG1, ITIH3, LRP8, MRPL43, SLC25A52, SOAT2, RIMKLB, UFL1, AP5Z1, EXO5, APOC1, PITHD1, CDV3, ITGAE,
COX20, TOX3, DLG5, HMGN2, MINDY1, GPRIN2, KLF11, SNX22, HSD17B10, HAND2, TEAD2, MYOM1, IGHV3-23, BRD4, STAM, BIK, C22orf46P, CASP1, GLB1L2, DNAI4, SSR2, NECAB3, TET3, SNX30, FGFR1,
OR2M7, EBF2, DLK2, POP7, ANGEL2, KCNA10, CAV3, SH2D2A, TNNC1, RHOD, FAM86B1, RNLS, SPATS1, EIF3J, VMA21, LPIN1, AIRE, PSMB3, SYDE2, CCR5, DDX23, GAPVD1, RFC2, HOXD3, DEK,
LRRD1, CCDC62, HDAC8, SENP1, MYL11, LINC03040, CHIC1, LLGL1, TNN, ZNF248, NLGN1, NEMP1, PRRT3, RNF123, TBCB, ATXN10, ZNF341, RPL9, ABCC6, ZW10, SS18, PTPN18, CPS1, UCK1, LGALS1
